Organism: Escherichia coli K-12 MG1655
Source: iModulonDB, dataset modulome
Method: independent component analysis of an RNA expression compendium
Expression variance explained: 0.48%

Member genes:
- malZ (b0403): maltodextrin glucosidase [Carbohydrate transport and metabolism]
- malQ (b3416): 4-alpha-glucanotransferase [Carbohydrate transport and metabolism]
- malP (b3417): maltodextrin phosphorylase [Carbohydrate transport and metabolism]
- malT (b3418): DNA-binding transcriptional activator MalT [Transcription]
- malS (b3571): alpha-amylase [Carbohydrate transport and metabolism]
- malG (b4032): maltose ABC transporter membrane subunit MalG [Inorganic ion transport and metabolism]
- malF (b4033): maltose ABC transporter membrane subunit MalF [Carbohydrate transport and metabolism]
- malE (b4034): maltose ABC transporter periplasmic binding protein [Inorganic ion transport and metabolism]
- malK (b4035): maltose ABC transporter ATP binding subunit [Inorganic ion transport and metabolism]
- lamB (b4036): maltose outer membrane channel/phage lambda receptor protein [Cell wall/membrane/envelope biogenesis]
- malM (b4037): maltose regulon periplasmic protein [Function unknown]
- treC (b4239): trehalose-6-phosphate hydrolase [Carbohydrate transport and metabolism]
- treB (b4240): trehalose-specific PTS enzyme IIBC component [Carbohydrate transport and metabolism]

iModulon: Maltose iModulon
Regulator: MalT
Function: Maltose transport and catabolism
Category: Carbon Metabolism
Overlap with the known regulon: precision 62%, recall 100%
